Organism: Arabidopsis thaliana
Source: Gene Ontology annotations
Aspect: biological process
Evidence codes: IEA electronic annotation

Genes annotated directly: involved in, IEA (13):
- AT2G18620 (Terpenoid synthases superfamily protein)
- AT3G14510 (Polyprenyl synthetase family protein)
- AT3G14530 (Terpenoid synthases superfamily protein)
- AT3G20160 (Terpenoid synthases superfamily protein)
- AT3G29430 (Terpenoid synthases superfamily protein)
- AT3G32040 (Terpenoid synthases superfamily protein)
- FPS1 (farnesyl diphosphate synthase 1)
- FPS2 (farnesyl diphosphate synthase 2)
- GGPS1 (geranylgeranyl pyrophosphate synthase 1)
- GGPS2 (geranylgeranyl pyrophosphate synthase 2)
- GGPS3 (geranylgeranyl pyrophosphate synthase 3)
- GGPS4 (geranylgeranyl pyrophosphate synthase 4)
- GGPS6 (geranylgeranyl pyrophosphate synthase 6)

GO term: geranyl diphosphate biosynthetic process
The chemical reactions and pathways resulting in the formation of geranyl diphosphate.
Identifier: GO:0033384
Synonyms: geranyl diphosphate anabolism; geranyl diphosphate biosynthesis; geranyl diphosphate formation; geranyl diphosphate synthesis; geranyldiphosphate biosynthetic process
Parent terms: is a phospholipid biosynthetic process; is a terpenoid biosynthetic process; is a geranyl diphosphate metabolic process
